# misfolded protein binding

Organism: Canis lupus familiaris
Source: Gene Ontology annotations
Aspect: molecular function
Evidence codes: IBA biological aspect of ancestor; IEA electronic annotation; ISS sequence or structural similarity

Binding to a misfolded protein.

Genes annotated directly (5):
- BAG6 (BAG cochaperone 6): enables, IBA; IEA
- CLU (clusterin): enables, IBA; IEA; ISS
- CLUL1 (clusterin like 1): enables, IEA; IBA
- DNAJB9 (DnaJ heat shock protein family (Hsp40) member B9): enables, IBA; IEA
- DNAJC10 (DnaJ heat shock protein family (Hsp40) member C10): enables, IBA; IEA

Genes annotated directly: enables, IEA (9):
- STUB1 (STIP1 homology and U-box containing protein 1)
- DNAJC3 (DnaJ heat shock protein family (Hsp40) member C3)
- EDEM1 (ER degradation enhancing alpha-mannosidase like protein 1)
- HSPA5 (heat shock protein family A (Hsp70) member 5)
- LONRF2 (LON peptidase N-terminal domain and ring finger 2)
- DNAJB11 (DnaJ heat shock protein family (Hsp40) member B11)
- TOR1A (torsin family 1 member A)
- EIF2AK3 (eukaryotic translation initiation factor 2 alpha kinase 3)
- SDF2L1 (stromal cell derived factor 2 like 1)

Identifier: GO:0051787
Parent terms: is a protein binding
